# Ullrich congenital muscular dystrophy 1B

Organism: Xenopus laevis
Source: Alliance of Genome Resources disease annotations
Evidence codes: IEA electronic annotation

An Ullrich congenital muscular dystrophy characterized by generalized muscle weakness and striking hypermobility of distal joints in conjunction with variable contractures of more proximal joints and normal intelligence that has material basis in homozygous, compound heterozygous, or heterozygous mutation in the COL6A2 gene on chromosome 21q22.

Associated genes (2):
- col6a2.S (collagen, type VI, alpha 2 S homeolog): implicated via orthology, IEA based on COL6A2 (Hsa)
- col6a2.L (collagen, type VI, alpha 2 L homeolog): implicated via orthology, IEA based on COL6A2 (Hsa)

Identifier: DOID:0060942
Synonyms: UCMD1B
Parent terms: is a Ullrich congenital muscular dystrophy
